Structure: ABalapaapap
Species: Caenorhabditis elegans
Database: WormBase anatomy annotations
Description: embryonic cell
Identifier: WBbt:0006738
Parent terms: is a apoptotic cell; is a embryonic cell

Genes expressed here (3):
- elt-6 (Transcription factor elt-6): WBPaper00004833
- egl-18 (Putative transcription factor egl-18): WBPaper00004833
- hcp-3 (Histone H3-like centromeric protein hcp-3): uncertain, WBPaper00005281
